# ZNF586 (zinc finger protein 586)

Organism: Homo sapiens
Source: TFLink, small- and large-scale evidence

Targets (40):
DNAJC16, LOXL1, MED12, ZNF778, RAI14, USP32, SSBP1, CPD, ZNF461, FKBP5, NPR3, ZBTB22, PAK3, TXLNA, TEFM, DIAPH1, ADAP2, CERCAM, SMC6, NECTIN1, CATSPERB, QRICH1, ZNF540, ANK2, KDM4C,
FOXN3, OAT, MRPL44, CASP9, TMEM131, RUFY3, CYP4V2, CNDP1, MEGF10, ERCC2, BCR, PLPP5, GBA1, MVP, HES1
